RBBP4 (Homo sapiens): relations recorded in curated interaction databases (part 2 of 2)

RBBP4 interacts with NFX1 (BioGRID) [PMID 31059266]; NKX2-1 (BioGRID) [PMID 28192407]; NKX3-2 (BioGRID) [PMID 14612411]; NOL9 (IntAct/BioGRID) [PMID 27705803]; NOTCH1 (IntAct/BioGRID) [PMID 23022380]; NPAT (BioGRID) [PMID 33961781, 37689310]; NPC1 (BioGRID) [PMID 33144569]; NPM1 (DIP/BioGRID) [PMID 20080577, 23402259]; NR2C1 (BioGRID) [PMID 21670149]; NR2C2 (BioGRID) [PMID 21670149, 30463901]; NR2E3 (HPRD) [PMID 17255935]; NR2F1 (BioGRID) [PMID 31435636]; NSL1 (BioGRID) [PMID 24981860]; NTRK1 (BioGRID) [PMID 25921289]; NUCKS1 (BioGRID) [PMID 35271311]; NUMA1 (BioGRID) [PMID 35271311]; NUPR1 (BioGRID) [PMID 32780723]; OBSL1 (BioGRID) [PMID 24711643, 33961781]; OGT (BioGRID) [PMID 32994395, 35831314]; P4HB (IntAct) [PMID 32814053]; PAK4 (IntAct) [PMID 29100370]; PAN2 (BioGRID) [PMID 23398456]; PARK7 (IntAct/BioGRID) [PMID 20127688]; PARP1 (DIP) [PMID 20080577]; PDIA3 (BioGRID) [PMID 22863883].
RBBP4 interacts with PGBD3 (BioGRID) [PMID 33961781]; PGR (IntAct) [PMID 33846359]; PHB1 (BioGRID) [PMID 27025967]; PHF1 (IntAct/BioGRID) [PMID 23273982, 24981860, 27705803, 29846670]; PHF12 (IntAct/BioGRID) [PMID 24981860, 33961781, 37689310]; PHF14 (BioGRID) [PMID 35271311]; PHF19 (IntAct/BioGRID) [PMID 23104054, 27705803]; PHF23 (BioGRID) [PMID 35831314]; PHF6 (BioGRID) [PMID 22720776, 25601084]; PIMREG (IntAct/DIP) [PMID 18757745]; PINK1 (BioGRID) [PMID 31300519]; PLEKHA4 (BioGRID) [PMID 31091453]; PLP1 (IntAct) [PMID 32814053]; POLD3 (BioGRID) [PMID 21670149]; PPP1R8 (BioGRID) [PMID 20671031]; PPP2R2A (BioGRID) [PMID 35831314]; PPT1 (BioGRID) [PMID 26217791]; PPTC7 (BioGRID) [PMID 33961781]; PRC1 (BioGRID) [PMID 31586073]; PRDM16 (IntAct/BioGRID) [PMID 30462309]; PRDX2 (BioGRID) [PMID 37689310]; PRKDC (DIP) [PMID 20080577]; PRKN (BioGRID) [PMID 35256949, 35509820, 35987950]; PRMT5 (BioGRID) [PMID 35831314]; PROX1 (BioGRID) [PMID 33961781].
RBBP4 interacts with PSMC4 (BioGRID) [PMID 22939629]; PSMD13 (BioGRID) [PMID 22939629]; PSMD3 (BioGRID) [PMID 35831314]; PWWP2A (IntAct/BioGRID) [PMID 24981860, 27705803, 33961781]; PWWP2B (BioGRID) [PMID 33961781]; RACK1 (BioGRID) [PMID 37689310]; RAD18 (BioGRID) [PMID 31076518]; RAD21 (BioGRID) [PMID 35831314]; RAF1 (BioGRID) [PMID 36244648]; RAI1 (BioGRID) [PMID 35271311]; RAN (IntAct/BioGRID) [PMID 32814053, 35831314]; RARA (BioGRID) [PMID 23402259]; RASSF10 (IntAct/BioGRID) [PMID 24366813]; RASSF9 (IntAct/BioGRID) [PMID 24366813]; RB1 (BIND/BioGRID/HPRD) [PMID 7503932, 8350924, 10734134, 11283269, 11470869, 21689726]; RBBP5 (DIP/BioGRID) [PMID 22231400, 23995757, 35831314]; RBBP7 (IntAct/DIP/BioGRID/HPRD) [PMID 9150135, 9790534, 11784859, 12493763, 12670868, 12705869 and 19 more]; RBL1 (BioGRID/HPRD) [PMID 17255935, 33961781]; RBL2 (IntAct/BioGRID) [PMID 17531812, 33961781]; RBM39 (BioGRID) [PMID 28302793, 37689310]; RBP1 (HPRD) [PMID 11118440, 15451426]; RCOR1 (IntAct/BioGRID/HPRD) [PMID 12493763, 19703393, 35831314]; RECQL4 (BioGRID) [PMID 29229926]; REEP5 (BioGRID) [PMID 35831314]; REXO5 (BioGRID) [PMID 33961781].
RBBP4 interacts with RICTOR (BioGRID) [PMID 35973513]; RNF113A (BioGRID) [PMID 35819319]; RNF138 (BioGRID) [PMID 27195665]; RNF14 (BioGRID) [PMID 35831314]; RNF2 (BioGRID) [PMID 24457600]; RNF5 (BioGRID) [PMID 34518534]; RNF8 (BioGRID) [PMID 35831895]; RO60 (BioGRID) [PMID 35831314]; ROBO4 (BioGRID) [PMID 37689310]; RPLP0 (BioGRID) [PMID 26344197]; RPN1 (IntAct/HPRD) [PMID 16169070]; RPN2 (IntAct/BioGRID) [PMID 21900206]; RPS3A (BioGRID) [PMID 35831314]; RPS6KA3 (IntAct/BioGRID) [PMID 31980649]; RPTOR (BioGRID) [PMID 25940091]; RRP1B (IntAct) [PMID 20926688]; RUFY1 (BioGRID) [PMID 36282215]; RUVBL1 (DIP/BioGRID) [PMID 20080577, 35831314]; RUVBL2 (DIP/BioGRID) [PMID 20080577, 35831314]; RYBP (IntAct/BioGRID) [PMID 30217970, 34316702]; S100A8 (BioGRID) [PMID 37689310]; SAFB (BioGRID) [PMID 35831314]; SALL1 (BioGRID) [PMID 33961781, 34795231]; SALL3 (BioGRID) [PMID 33961781]; SALL4 (BioGRID) [PMID 29263092].
RBBP4 interacts with SAP130 (BioGRID) [PMID 33961781, 35831314]; SAP18 (BioGRID/HPRD) [PMID 9150135, 35831314]; SAP30 (IntAct/BioGRID/HPRD) [PMID 9150135, 9651585, 9790534, 10444591, 11118440, 11283269 and 7 more]; SAP30L (IntAct/BioGRID) [PMID 27705803, 33961781]; SATB2 (DIP) [PMID 23995757]; SCARNA22 (BioGRID) [PMID 22751105]; SDAD1 (BioGRID) [PMID 33961781]; SENP7 (IntAct/BioGRID) [PMID 27705803]; SETD1A (BioGRID) [PMID 31076518]; SH3GLB1 (IntAct) [PMID 32814053]; SHCBP1 (BioGRID) [PMID 35831314]; SHPRH (IntAct/BioGRID) [PMID 24981860, 33961781, 35271311, 37689310]; SIN3A (IntAct/BioGRID/HPRD) [PMID 9150133, 9651585, 9790534, 11118440, 11602581, 12453419 and 10 more]; SIN3B (IntAct/BioGRID/HPRD) [PMID 12670868, 24981860, 27705803, 33961781]; SINHCAF (IntAct/BioGRID) [PMID 22865885, 27705803, 28514442, 33961781]; SIRT1 (BioGRID) [PMID 34163012, 35831314]; SIRT6 (BioGRID) [PMID 24169447]; SIRT7 (BioGRID) [PMID 22586326]; SLFN11 (BioGRID) [PMID 33863777]; SMARCA1 (IntAct/DIP/BioGRID) [PMID 14609955, 15640247, 22939629, 23995757, 24981860, 33961781]; SMARCA2 (BioGRID) [PMID 11238380, 12453419, 35831314]; SMARCA4 (BioGRID/HPRD) [PMID 11238380, 11784859, 35831314]; SMARCA5 (DIP/BioGRID) [PMID 12198550, 22939629, 23995757, 26344197, 33961781, 35271311 and 1 more]; SMARCB1 (BioGRID) [PMID 11238380, 35831314]; SMARCC1 (BioGRID/HPRD) [PMID 11784859, 35831314].
RBBP4 interacts with SMARCC2 (BioGRID) [PMID 35831314]; SMARCD2 (BioGRID) [PMID 35831314]; SMARCE1 (BioGRID) [PMID 35831314]; SMC1A (BioGRID) [PMID 35831314]; SMC2 (BioGRID) [PMID 35831314]; SMC3 (BioGRID) [PMID 35831314]; SMC4 (BioGRID) [PMID 35831314]; SMN1 (IntAct/BioGRID) [PMID 21900206]; SMN2 (IntAct/BioGRID) [PMID 21900206]; SNAI1 (BioGRID) [PMID 34026424]; SNRNP35 (HPRD) [PMID 12493763]; SOD1 (IntAct) [PMID 32814053]; SOX2 (IntAct/BioGRID) [PMID 21532573, 23667531]; SP1 (BioGRID/HPRD) [PMID 12091390, 12943729, 35831314]; SP3 (BioGRID/HPRD) [PMID 12091390, 12943729]; SPAG9 (BioGRID) [PMID 35831314]; SPANXN4 (BioGRID) [PMID 33961781]; SPEN (HPRD) [PMID 11331609]; SRRM2 (BioGRID) [PMID 16159877]; SRSF6 (BioGRID) [PMID 26344197]; SSRP1 (BioGRID) [PMID 35271311]; STAG1 (BioGRID) [PMID 35831314]; STAG2 (BioGRID) [PMID 35831314]; STAT5B (IntAct/BioGRID) [PMID 32296183]; STIP1 (IntAct/BioGRID) [PMID 32814053, 33239621].
RBBP4 interacts with SUDS3 (IntAct/BioGRID) [PMID 24981860, 33961781, 35271311, 35831314]; SUMO2 (BioGRID) [PMID 19394292]; SUV39H1 (BioGRID/HPRD) [PMID 11788710]; SUZ12 (BIND/IntAct/DIP/BioGRID/HPRD) [PMID 12435631, 15225548, 15385962, 20075857, 21078963, 22939629 and 13 more]; SYMPK (BioGRID) [PMID 35831314]; TAF6 (BioGRID) [PMID 12453419, 35831314]; TARDBP (IntAct) [PMID 32814053]; TBC1D2 (BioGRID) [PMID 37689310]; TBL3 (HPRD) [PMID 17255935]; TCF20 (BioGRID) [PMID 35271311]; TCF7L2 (IntAct/BioGRID) [PMID 30833792]; TEX101 (IntAct) [PMID 30097533]; TFAM (BioGRID) [PMID 35831314]; TFDP1 (BioGRID) [PMID 33961781]; TFDP2 (BioGRID) [PMID 33961781]; TGIF2LX (BioGRID) [PMID 33961781]; TGOLN2 (BioGRID) [PMID 35696571]; THRAP3 (BioGRID) [PMID 35831314]; TIPARP (BioGRID) [PMID 35439318]; TK1 (IntAct/BioGRID) [PMID 21900206]; TLE1 (BioGRID) [PMID 35831314]; TNFRSF10D (IntAct) [PMID 17353931]; TNPO1 (BioGRID) [PMID 35831314]; TNRC18 (BioGRID) [PMID 33961781]; TOP1 (BioGRID) [PMID 35271311].
RBBP4 interacts with TOP2A (BioGRID) [PMID 35271311]; TOPORS (BioGRID) [PMID 17803295]; TP53 (BioGRID) [PMID 23443559]; TRIM14 (BioGRID) [PMID 29053956]; TRIM25 (BioGRID) [PMID 29117863]; TRIM28 (BioGRID) [PMID 28068325, 32068487]; TRIM67 (BioGRID) [PMID 36215168]; TRPS1 (BioGRID) [PMID 33961781, 35271311]; TSHZ1 (BioGRID) [PMID 33961781]; TSHZ3 (BioGRID) [PMID 33961781, 37689310]; TSSK3 (IntAct/BioGRID) [PMID 21988832]; TUBA1A (BioGRID) [PMID 35831314]; TUBA1C (IntAct/BioGRID) [PMID 27705803]; TUBGCP3 (BioGRID) [PMID 23443559]; UBC (BioGRID) [PMID 16196087]; UBE2A (BioGRID) [PMID 28031328]; UBE2M (BioGRID) [PMID 28581483]; UBN2 (BioGRID) [PMID 33961781]; UFL1 (BioGRID) [PMID 32807901]; USF1 (BioGRID) [PMID 17846119, 21653943]; USP11 (BioGRID) [PMID 31504778]; USP15 (BioGRID) [PMID 35831314]; USP43 (BioGRID) [PMID 30135474]; USP7 (BioGRID) [PMID 36243803]; VARS1 (BioGRID) [PMID 35831314].
RBBP4 interacts with VCP (BioGRID) [PMID 22939629, 35831314]; VHL (BioGRID) [PMID 21942715]; VIRMA (BioGRID) [PMID 29507755]; WDHD1 (BioGRID) [PMID 35831314]; WDR5 (DIP/BioGRID) [PMID 22231400, 23995757, 33022573, 35831314]; WDR76 (BioGRID) [PMID 31353912]; WDR77 (BioGRID) [PMID 28977470]; WWP2 (BioGRID) [PMID 31048545]; XRCC5 (DIP) [PMID 20080577]; XRCC6 (IntAct/DIP/BioGRID/HPRD) [PMID 16169070, 20080577]; YAF2 (BioGRID) [PMID 27684187]; YAP1 (BioGRID) [PMID 30472188]; YBX3 (BioGRID) [PMID 35831314]; YWHAE (BioGRID) [PMID 23472066]; ZBTB2 (BioGRID) [PMID 33301849, 33961781, 37689310]; ZBTB20 (BioGRID) [PMID 37689310]; ZBTB38 (BioGRID) [PMID 29490077]; ZC3H18 (BioGRID) [PMID 29298432]; ZDHHC5 (IntAct) [PMID 31402609]; ZEB1 (BioGRID) [PMID 35271311]; ZEB2 (IntAct/BioGRID) [PMID 18182442, 26028330, 34026424, 35271311]; ZFPM1 (IntAct/BioGRID) [PMID 21047798, 33961781]; ZFPM2 (BioGRID) [PMID 18067919]; ZGPAT (IntAct) [PMID 19644445]; ZHX1 (BioGRID) [PMID 35271311, 37689310].
RBBP4 interacts with ZHX2 (BioGRID) [PMID 35271311, 37689310]; ZMYM2 (BioGRID/HPRD) [PMID 12493763, 35831314]; ZMYM3 (BioGRID/HPRD) [PMID 12493763, 35831314]; ZMYND8 (BioGRID) [PMID 25593309, 31753913]; ZNF219 (IntAct/BioGRID) [PMID 26186194, 28514442, 33961781]; ZNF263 (BioGRID) [PMID 32051553]; ZNF296 (IntAct/BioGRID) [PMID 27705803, 33961781]; ZNF423 (BioGRID) [PMID 33961781]; ZNF462 (DIP/BioGRID) [PMID 23995757, 37689310]; ZNF512B (IntAct/BioGRID) [PMID 24981860, 27705803, 33961781, 35271311, 37689310]; ZNF516 (IntAct) [PMID 28947780]; ZNF521 (BioGRID) [PMID 33961781]; ZNF532 (BioGRID) [PMID 37689310]; ZNF598 (BioGRID) [PMID 28685749]; ZNF639 (BioGRID) [PMID 33961781]; ZNF827 (IntAct/DIP/BioGRID) [PMID 25150861, 30045876, 37689310]; ZRANB1 (BioGRID) [PMID 35944360].
RBBP4 is in a complex with ACTB (CORUM) [PMID 16217013]; ACTL6A (CORUM) [PMID 11238380, 11784859, 16217013]; AEBP2 (IntAct/CORUM) [PMID 12351676, 14681455, 27121947, 29348366, 33514705, 34680880]; ARID1A (CORUM) [PMID 11238380, 11784859, 16217013]; ARID4A (IntAct/CORUM) [PMID 11238380, 14559996, 14681455, 16387653, 20142042, 24189169 and 1 more]; ARID4B (IntAct/CORUM) [PMID 9702189, 9885572, 11238380, 11283269, 11784859, 12724404 and 6 more]; ASF1A (CORUM) [PMID 14718166]; ASF1B (CORUM) [PMID 14718166]; ASH2L (CORUM) [PMID 12670868]; BAZ1A (CORUM) [PMID 12198550]; BPTF (IntAct/CORUM) [PMID 14609955, 14681455, 15640247]; BRMS1 (IntAct/CORUM) [PMID 11238380, 14559996, 14581478, 14681455, 16387653, 20142042 and 2 more]; BRMS1L (IntAct/CORUM) [PMID 11238380, 14559996, 14681455, 16387653, 20142042, 24189169 and 1 more]; CHAF1A (IntAct/CORUM) [PMID 7600578, 8858152, 9614144, 10322140, 14519857, 14681455 and 1 more]; CHAF1B (IntAct/CORUM) [PMID 7600578, 8858152, 9614144, 10322140, 14519857, 14681455 and 1 more]; CHD3 (IntAct/CORUM) [PMID 9804427, 11102443, 12198550, 12453419, 12493763, 14681455 and 7 more]; CHD4 (IntAct/CORUM) [PMID 9790534, 9804427, 9885572, 10444591, 11099047, 11297506 and 12 more]; CPSF2 (CORUM) [PMID 12453419]; DPF2 (CORUM) [PMID 16217013]; E2F4 (IntAct/CORUM) [PMID 14681455, 17671431, 23842645, 35082292]; E2F5 (IntAct) [PMID 14681455, 23842645, 35082292]; EED (IntAct/CORUM) [PMID 12351676, 12435631, 14681455, 27121947, 29348366, 33514705 and 2 more]; EFTUD2 (CORUM) [PMID 12453419]; EPOP (IntAct) [PMID 14681455, 33514705, 35800061]; EZH1 (IntAct) [PMID 14681455, 33514705, 34680880, 35800061].
RBBP4 is in a complex with EZH2 (IntAct/CORUM) [PMID 12351676, 12435631, 14681455, 27121947, 29348366, 33514705 and 2 more]; FOXM1 (IntAct) [PMID 14681455, 22391450, 30224471, 32559189, 35082292]; GATAD2A (IntAct/CORUM) [PMID 11102443, 14681455, 16428440, 21734722, 23340908, 23791785 and 3 more]; GATAD2B (IntAct/CORUM) [PMID 11297506, 11756549, 14681455, 16217013, 16428440, 21734722 and 5 more]; GSE1 (CORUM) [PMID 12493763]; GTF2I (CORUM) [PMID 12493763]; H3-3A (CORUM) [PMID 14718166]; H3-3B (CORUM) [PMID 14718166]; H3C1 (CORUM) [PMID 14718166]; H3C10 (CORUM) [PMID 14718166]; H3C11 (CORUM) [PMID 14718166]; H3C12 (CORUM) [PMID 14718166]; H3C2 (CORUM) [PMID 14718166]; H3C3 (CORUM) [PMID 14718166]; H3C4 (CORUM) [PMID 14718166]; H3C6 (CORUM) [PMID 14718166]; H3C7 (CORUM) [PMID 14718166]; H3C8 (CORUM) [PMID 14718166]; H4C1 (CORUM) [PMID 14718166]; H4C11 (CORUM) [PMID 14718166]; H4C12 (CORUM) [PMID 14718166]; H4C13 (CORUM) [PMID 14718166]; H4C14 (CORUM) [PMID 14718166]; H4C15 (CORUM) [PMID 14718166]; H4C16 (CORUM) [PMID 14718166].
RBBP4 is in a complex with H4C2 (CORUM) [PMID 14718166]; H4C3 (CORUM) [PMID 14718166]; H4C4 (CORUM) [PMID 14718166]; H4C5 (CORUM) [PMID 14718166]; H4C6 (CORUM) [PMID 14718166]; H4C8 (CORUM) [PMID 14718166]; H4C9 (CORUM) [PMID 14718166]; HAT1 (CORUM) [PMID 14718166]; HCFC1 (CORUM) [PMID 12670868]; HDAC1 (IntAct/CORUM) [PMID 9150133, 9150135, 9651585, 9702189, 9790534, 9804427 and 32 more]; HDAC2 (IntAct/CORUM) [PMID 9150133, 9150135, 9651585, 9702189, 9790534, 9804427 and 30 more]; HIPK2 (CORUM) [PMID 10559189]; HIRA (CORUM) [PMID 14718166]; HMG20B (CORUM) [PMID 12493763]; HNRNPC (CORUM) [PMID 16217013]; HSP90AA1 (CORUM) [PMID 12670868]; HSPA4 (CORUM) [PMID 12670868]; HSPA5 (CORUM) [PMID 12670868]; HSPA8 (CORUM) [PMID 12670868]; ING1 (IntAct/CORUM) [PMID 11238380, 11784859, 14559996, 14681455, 20142042, 24189169 and 1 more]; ING2 (IntAct/CORUM) [PMID 11238380, 14559996, 14681455, 16387653, 20142042, 24189169 and 1 more]; IPO4 (CORUM) [PMID 14718166]; JARID2 (IntAct) [PMID 14681455, 27121947, 29348366, 33514705, 34680880]; KDM1A (CORUM) [PMID 9804427, 11102443, 12453419, 12493763]; KMT2A (CORUM) [PMID 12453419].
RBBP4 is in a complex with LCOR (IntAct) [PMID 14681455, 33514705, 35800061]; LIN37 (IntAct/CORUM) [PMID 14681455, 17671431, 22391450, 23842645, 30224471, 32559189 and 1 more]; LIN52 (IntAct/CORUM) [PMID 14681455, 17671431, 22391450, 23842645, 30224471, 32559189 and 1 more]; LIN54 (IntAct/CORUM) [PMID 14681455, 17671431, 22391450, 23842645, 30224471, 32559189 and 1 more]; LIN9 (IntAct/CORUM) [PMID 14681455, 17671431, 22391450, 23842645, 30224471, 32559189 and 1 more]; MBD2 (IntAct/CORUM) [PMID 10444591, 11102443, 11297506, 11756549, 12198550, 14681455 and 8 more]; MBD3 (IntAct/CORUM) [PMID 9790534, 9885572, 10444591, 11099047, 11102443, 11297506 and 12 more]; MTA1 (IntAct/CORUM) [PMID 9804427, 9885572, 12198550, 12493763, 12920132, 14681455 and 7 more]; MTA2 (IntAct/CORUM) [PMID 9790534, 10444591, 11099047, 11102443, 11297506, 11756549 and 13 more]; MTA3 (IntAct/CORUM) [PMID 9885572, 14681455, 16428440, 21734722, 23340908, 23791785 and 3 more]; MTF2 (IntAct) [PMID 14681455, 33514705, 35800061]; MYBL2 (IntAct/CORUM) [PMID 14681455, 17671431, 22391450, 30224471, 32559189, 35082292]; NASP (CORUM) [PMID 14718166]; NKX3-1 (CORUM) [PMID 10559189]; OGT (IntAct/CORUM) [PMID 11238380, 12670868, 14559996, 14681455, 20142042, 24189169 and 1 more]; PHF1 (IntAct) [PMID 14681455, 33514705, 35800061]; PHF19 (IntAct) [PMID 14681455, 33514705, 35800061]; PHF21A (CORUM) [PMID 12493763]; PRMT5 (CORUM) [PMID 11238380]; RAD21 (CORUM) [PMID 12198550]; RAN (CORUM) [PMID 12453419]; RBBP5 (CORUM) [PMID 12453419]; RBBP7 (IntAct/CORUM) [PMID 9150133, 9150135, 9651585, 9702189, 9790534, 9885572 and 31 more]; RBL1 (IntAct/CORUM) [PMID 14681455, 17671431, 23842645, 35082292]; RBL2 (IntAct/CORUM) [PMID 14681455, 17671431, 23842645, 35082292].
RBBP4 is in a complex with RCOR1 (CORUM) [PMID 11102443, 12493763]; SAP130 (IntAct/CORUM) [PMID 9885572, 11238380, 12724404, 14559996, 14681455, 16387653 and 4 more]; SAP18 (CORUM) [PMID 9150135, 9651585, 11784859, 12453419, 16449650]; SAP25 (CORUM) [PMID 16449650]; SAP30 (IntAct/CORUM) [PMID 9150135, 9651585, 9702189, 9885572, 11238380, 11283269 and 12 more]; SAP30L (IntAct) [PMID 11238380, 14559996, 14681455, 20142042, 24189169, 33800128]; SETD1A (CORUM) [PMID 12670868]; SIN3A (IntAct/CORUM) [PMID 9150133, 9150135, 9651585, 9702189, 9885572, 10559189 and 16 more]; SIN3B (IntAct/CORUM) [PMID 11238380, 12670868, 14559996, 14581478, 14681455, 20142042 and 2 more]; SINHCAF (IntAct) [PMID 11238380, 14559996, 14681455, 20142042, 24189169, 33800128]; SMARCA1 (IntAct/CORUM) [PMID 14609955, 14681455, 15640247]; SMARCA2 (CORUM) [PMID 11238380, 12453419]; SMARCA4 (CORUM) [PMID 11238380, 11784859, 16217013]; SMARCA5 (CORUM) [PMID 12198550, 12453419]; SMARCB1 (CORUM) [PMID 11238380, 11784859, 12453419, 16217013]; SMARCC1 (CORUM) [PMID 11238380, 11784859, 12453419, 16217013]; SMARCC2 (CORUM) [PMID 11238380, 11784859, 12453419, 16217013]; SMARCD1 (CORUM) [PMID 11238380, 11784859]; SMARCD2 (CORUM) [PMID 11238380, 16217013]; SMARCD3 (CORUM) [PMID 11238380]; SMARCE1 (CORUM) [PMID 11238380, 16217013]; SMC1A (CORUM) [PMID 12198550]; SMC3 (CORUM) [PMID 12198550]; SP1 (CORUM) [PMID 12670868]; STAG1 (CORUM) [PMID 12198550].
RBBP4 is in a complex with STAG2 (CORUM) [PMID 12198550]; SUDS3 (IntAct/CORUM) [PMID 11238380, 12670868, 12724404, 14559996, 14681455, 16387653 and 4 more]; SUZ12 (IntAct/CORUM) [PMID 12351676, 12435631, 14681455, 27121947, 29348366, 33514705 and 2 more]; SYMPK (CORUM) [PMID 12453419]; TAF1 (CORUM) [PMID 12453419]; TAF12 (CORUM) [PMID 12453419]; TAF6 (CORUM) [PMID 12453419]; TAF9 (CORUM) [PMID 12453419]; TBP (CORUM) [PMID 12453419]; TET1 (IntAct) [PMID 11238380, 14559996, 14681455, 20142042, 24189169, 33800128]; TFDP1 (IntAct) [PMID 14681455, 23842645, 35082292]; TFDP2 (IntAct) [PMID 14681455, 23842645, 35082292]; TLE1 (CORUM) [PMID 10559189]; WDR5 (CORUM) [PMID 12453419, 12670868]; ZMYM2 (CORUM) [PMID 12493763]; ZMYM3 (CORUM) [PMID 12493763].